Disease: pancreatic ductal adenocarcinoma
Species: Caenorhabditis elegans
Database: Alliance of Genome Resources disease annotations
Description: A pancreatic adenocarcinoma that derives from pancreatic duct cells.
Identifier: DOID:3498
Synonyms: ductal adenocarcinoma of the pancreas; pancreatic tubular adenocarcinoma; PDAC
Parent terms: is a pancreatic ductal carcinoma; is a pancreatic adenocarcinoma
Evidence codes: IEA electronic annotation

Associated genes (28):
- aap-1 (SH2 domain-containing protein): implicated via orthology, IEA based on PIK3R2 (Hsa)
- age-1 (Phosphatidylinositol 3-kinase age-1): marker via orthology, IEA based on PIK3CG (Hsa)
- cdk-4 (Cyclin-dependent kinase 4 homolog): marker via orthology, IEA based on CDK4 (Hsa)
- crt-1 (Calreticulin): implicated via orthology, IEA based on CALR (Hsa)
- cyd-1 (G1/S-specific cyclin-D): marker via orthology, IEA based on CCND1 (Hsa) | implicated via orthology, IEA based on CCND1 (Hsa)
- cye-1 (G1/S-specific cyclin-E): implicated via orthology, IEA based on CycE (Dme)
- daf-1 (Cell surface receptor daf-1): implicated via orthology, IEA based on TGFBR1 (Hsa)
- dep-1 (Receptor-type tyrosine-protein phosphatase dep-1): marker via orthology, IEA based on PTPRB (Hsa)
- F09B9.5 (SCP domain-containing protein): marker via orthology, IEA based on GLIPR2 (Hsa)
- fubl-1 (K Homology domain-containing protein): marker via orthology, IEA based on FUBP1 (Hsa)
- fubl-2 (K Homology domain-containing protein): marker via orthology, IEA based on FUBP1 (Hsa)
- fubl-3 (K Homology domain-containing protein): marker via orthology, IEA based on FUBP1 (Hsa)
- fubl-4 (K Homology domain-containing protein): marker via orthology, IEA based on FUBP1 (Hsa)
- got-1.2 (Aspartate aminotransferase, cytoplasmic): implicated via orthology, IEA based on GOT1 (Hsa)
- hsp-1 (Heat shock protein hsp-1): marker via orthology, IEA based on HSPA8 (Hsa)
- iff-1 (Eukaryotic translation initiation factor 5A;Eukaryotic translation initiation factor 5A-1;Translation elongation factor IF5A C-terminal domain-containing protein): implicated via orthology, IEA based on HYP2 (Sce)
- iff-2 (Eukaryotic translation initiation factor 5A-2): implicated via orthology, IEA based on HYP2 (Sce)
- let-60 (Ras protein let-60): implicated via orthology, IEA based on Ras85D (Dme)
- pld-1 (Phospholipase): marker via orthology, IEA based on PLD1 (Hsa)
- rac-2 (Ras-related protein rac-2): marker via orthology, IEA based on RAC1 (Hsa)
- ral-1 (small monomeric GTPase): marker via orthology, IEA based on RALA (Hsa)
- sma-2 (Dwarfin sma-2;MH2 domain-containing protein): marker via orthology, IEA based on SMAD2 (Hsa)
- sma-4 (Dwarfin sma-4;MH2 domain-containing protein): implicated via orthology, IEA based on Med (Dme)
- sma-6 (Serine/threonine-protein kinase receptor sma-6): implicated via orthology, IEA based on TGFBR1 (Hsa)
- spe-54 (Tyrosine-protein phosphatase domain-containing protein): marker via orthology, IEA based on PTPRM (Hsa)
- txdc-12.1 (Thioredoxin domain-containing protein): marker via orthology, IEA based on AGR2 (Hsa)
- txdc-12.2 (Thioredoxin domain-containing protein): marker via orthology, IEA based on AGR2 (Hsa)
- ZK1290.5 (putative oxidoreductase ZK1290.5): marker via orthology, IEA based on AKR7A2 (Hsa)
